Relations of Homo sapiens SMAD5 in curated interaction databases, through Pathway Commons

SMAD5 interacts with ACVR1 (BioGRID/HPRD) [PMID 9748228, 10652350]; ANKRD13A (BIND/IntAct/BioGRID) [PMID 15231748]; BCAT1 (IntAct/BioGRID/HPRD) [PMID 15231748]; BMP6 (HPRD) [PMID 10504300]; CDK8 (BioGRID) [PMID 19914168]; CFTR (IntAct) [PMID 36012204]; CHMP3 (BIND/IntAct/BioGRID/HPRD) [PMID 15231748]; CMTM5 (BioGRID) [PMID 33961781]; COPS5 (BioGRID) [PMID 17133595]; CUL4A (BioGRID) [PMID 36688959]; CXXC5 (IntAct/BioGRID/HPRD) [PMID 15231748]; DDX5 (IntAct/DIP) [PMID 18548003]; DGCR2 (BioGRID) [PMID 33961781]; DROSHA (IntAct/DIP) [PMID 18548003]; ELAVL1 (BioGRID) [PMID 19322201]; ENG (IntAct/BioGRID) [PMID 31540324]; EP300 (BioGRID) [PMID 16516194, 16613856]; EPN1 (BioGRID) [PMID 22939629]; FAM131B (BioGRID) [PMID 28514442, 33961781]; FLNA (HPRD) [PMID 11278410]; GDF6 (HPRD) [PMID 15246821]; GRPEL1 (IntAct/BioGRID) [PMID 35140242]; HAGH (IntAct/BioGRID) [PMID 35140242]; HBG2 (BIND/IntAct/BioGRID/HPRD) [PMID 15231748]; HDAC1 (BioGRID) [PMID 14699069].
SMAD5 interacts with HECW2 (BioGRID) [PMID 24163370]; HGS (BioGRID) [PMID 16516194]; HMGA2 (BioGRID) [PMID 18425117]; HOXA13 (HPRD) [PMID 16087734]; HOXD13 (HPRD) [PMID 16087734]; IPPK (IntAct/BioGRID) [PMID 28514442, 33961781]; KAT2A (BioGRID) [PMID 15009097]; KCNH2 (BioGRID) [PMID 33961781]; KLK6 (IntAct) [PMID 32814053]; LEMD3 (BioGRID) [PMID 33961781]; LITAF (IntAct) [PMID 32814053]; LSR (IntAct/BioGRID) [PMID 28514442, 33961781]; MBD1 (BIND/HPRD) [PMID 15231748]; MED24 (BioGRID) [PMID 27703004]; MED29 (BioGRID) [PMID 27703004]; MEN1 (BioGRID/HPRD) [PMID 12649288]; MTMR10 (BIND/IntAct/BioGRID/HPRD) [PMID 15231748]; NAA20 (BioGRID) [PMID 22939629]; NEDD4 (BIND/IntAct/BioGRID) [PMID 15231748]; OPALIN (BioGRID) [PMID 33961781]; PAX6 (BioGRID) [PMID 17251190]; PHB1 (IntAct/BioGRID) [PMID 35140242]; PLEKHA4 (BioGRID) [PMID 31091453]; PLEKHO1 (BioGRID) [PMID 18641638]; PNKP (IntAct/BioGRID/HPRD) [PMID 15231748].
SMAD5 interacts with POU6F2 (IntAct/BioGRID) [PMID 32296183]; PPIL4 (BIND/IntAct/BioGRID/HPRD) [PMID 15231748]; PSMD11 (IntAct/BioGRID/HPRD) [PMID 15231748]; PTPN12 (BIND/IntAct/BioGRID/HPRD) [PMID 15231748]; RBM4 (BIND/IntAct/BioGRID/HPRD) [PMID 15231748]; RIGI (BioGRID) [PMID 32513696]; ROCK1 (BioGRID) [PMID 34285210]; RUNX1 (BioGRID) [PMID 10531362]; RUNX2 (IntAct/BioGRID) [PMID 10531362, 22966907]; RUNX3 (BioGRID) [PMID 10531362]; RYR2 (BIND/IntAct/BioGRID/HPRD) [PMID 15231748]; SF3B1 (BIND/IntAct/BioGRID/HPRD) [PMID 15231748]; SF3B3 (IntAct/BioGRID) [PMID 21900206]; SFPQ (BIND/IntAct/BioGRID/HPRD) [PMID 15231748]; SKI (BioGRID) [PMID 14699069]; SLC1A5 (IntAct/BioGRID) [PMID 35140242]; SMAD1 (BIND/IntAct/DIP/BioGRID/HPRD) [PMID 15231748, 18548003]; SMAD2 (BioGRID) [PMID 18729074]; SMAD3 (BioGRID) [PMID 18729074]; SMAD4 (BIND/IntAct/BioGRID/HPRD) [PMID 10531362, 15231748, 16516194]; SMAD6 (BioGRID) [PMID 12857866]; SMURF1 (BIND/IntAct/BioGRID) [PMID 11278251, 12857866, 15221015, 15231748, 16516194, 17676934 and 4 more]; SMURF2 (BIND/IntAct/BioGRID/HPRD) [PMID 15221015, 15231748, 20484049, 28514442, 33961781]; SNRNP70 (IntAct/BioGRID/HPRD) [PMID 15231748]; SNRPA (IntAct/BioGRID/HPRD) [PMID 15231748].
SMAD5 interacts with SOX5 (BIND/IntAct/BioGRID/HPRD) [PMID 15231748]; SOX7 (BIND/IntAct/BioGRID/HPRD) [PMID 15231748]; SSMEM1 (IntAct/BioGRID) [PMID 28514442, 33961781]; STUB1 (BioGRID) [PMID 21454478]; SUV39H1 (BioGRID/HPRD) [PMID 15107829]; SUV39H2 (BioGRID/HPRD) [PMID 15107829]; TAF12 (BioGRID) [PMID 27703004]; TMEM192 (BioGRID) [PMID 33961781]; TOB1 (BioGRID/HPRD) [PMID 11163184]; TRIM67 (BioGRID) [PMID 36215168]; TTYH1 (BioGRID) [PMID 33961781]; TYROBP (BioGRID) [PMID 33961781]; U2AF2 (BIND/IntAct/BioGRID/HPRD) [PMID 15231748]; UBA1 (IntAct/BioGRID) [PMID 21900206]; WBP2 (IntAct/BioGRID) [PMID 32296183]; WWP1 (BIND/IntAct/BioGRID/HPRD) [PMID 15221015, 15231748]; XPO1 (BioGRID) [PMID 26673895]; YAP1 (BioGRID) [PMID 19914168]; ZEB2 (HPRD) [PMID 10400677]; ZNF251 (BIND) [PMID 15231748]; ZNF8 (BIND/HPRD) [PMID 12370310, 15231748]; ZRANB1 (BioGRID) [PMID 35944360].